GSC2 (goosecoid homeobox 2)
Homo sapiens, ChEA3 tissue library, circulatory

Content: genes co-expressed with the factor in samples of this tissue

Co-expressed genes (300):
CTB-31C7.3, AP003385.2, RP5-930J4.5, EXOGP1, RP5-1116H23.1, OR7E23P, HTR3C, RP11-170N16.1, RP11-44N21.2, HES3, TRBV5-4, RP11-15H20.2, GAGE12E, FRG2JP, AC006960.5, AC005077.5, KRT6C, KRT8P2, AC016831.3, TBC1D3H, RP11-544M22.3, GGTLC3, RP11-1212A22.8, CCER2, AC092159.1,
RP11-145A3.4, TUBB4BP3, CTD-2160D9.1, CLC, DBIP2, GREP1, RP1-34B20.4, RP1-63P18.2, APOOP1, CYP4F33P, H4C10P, TRIML1, TUBB8B, TAS2R2, E2F6P3, ASB12, RARRES2P6, VPS25P1, AC254788.1, GNG13, SPEM2, CD164L2, KRTAP2-4, RP11-468E2.6, AC019206.1,
RP11-96L14.8, HIGD1AP8, SPATA8, RP11-62C3.8, SMPD4P2, OR2A4, RP11-146E13.5, CATSPERQ, RP11-149F8.3, CD177P1, H2BC16P, CLPSL2, OVOL2, RP13-52K8.1, ALPG, RP4-714D9.4, KRT83, KHDC1L, RP3-461F17.1, TEX13D, TMEM278, RP11-144G6.13, RP13-685P2.7, AP000647.3, BTBD17,
RP11-466C23.5, ACY3, OR2AT1P, CYP4F29P, RPRML, RP11-1281K21.3, KRT16, AVPR1B, FAM25A, ZBED2, SP5, LRTM2, UCN2, KRT32, FAM90A17, RP13-644M16.1, RP11-583F2.6, ENTPD2, FOXD4L1, AL450992.6, ACTL7B, RP11-98D18.7, RP11-551L14.8, RP11-472B18.1, SEPTIN14P12,
RP1-228P16.1, RP11-811I15.1, MT1JP, AKR7A3, XXBAC-B476C20.10, SYT8, RP1-186E20.1, LARP1P1, RNF183, DQX1, RP11-431K24.2, HOXC13, MT1DP, BNIP3P15, DGAT2L7P, RP11-392E22.9, BEGAIN, FIMP1, PRR22, RSPH4A, C19orf33, CFAP73, AC090945.1, S100A2, ADGRB1,
CFAP144, MATN4, WFDC2, MAPK8IP2, HORMAD2, TBC1D3G, RP13-766D20.1, AC007326.12, TUBB8P11, FAM156B, RP11-374M1.11, CTB-60B18.6, IGFL1P1, KCNH8, GRIN2C, SSTR5, FAM43B, RP11-807H22.5, CTD-2545M3.6, TRBV20OR9-2, CDC42BPG, RP4-800M22.1, UGT2B7, OTX1, UBL4B,
AP1M2, RECQL4, RP5-1073F15.1, H2AB3, MAGEC3, LA16C-306E5.2, PDZK1IP1, LBX1, ALG1L1P, TERT, DND1, FBXO2, KRT223P, MNX1, RP11-40F6.1, AC007325.4, RP11-375N9.2, INHBC, RNASE13, ARTN, ARHGEF16, TTC23L, LARGE2, KRT18P15, SMIM45,
LSR, KCNK7, CATSPERZ, SLC26A10P, AMH, GPRC5D, RP11-109N23.6, ATAD3B, TMEM52, PKP3, RP11-885L14.1, ABCG8, TINAG, ADM5, IL37, THAP5P1, RHOXF1P3, PERM1, CD70, PRTN3, KRT18P4, DGAT2L6, KIRREL2, RASGEF1C, CCNO,
POU5F1, C19orf48P, CSPG5, TRAIP, RP11-895M11.2, RIPPLY2, DDX11, RP11-501C14.7, NBEAP3, CYP27B1, DDX27, EIF4A1P1, KRT18P45, DMKN, CTC-448F2.6, DLX4, VSTM1, C1QL4, IGLVIVOR22-2, MVD, LY6K, WDR62, CNFN, ATXN7L2, SPEF1,
MANEAL, DRC10, CAPSL, DNAI1, LRP5L, UBE2S, ASPNAT, CAMSAP3, RP11-402G3.5, NIFKP6, NOP56, TP73, KRT8, PAQR6, SFN, CLCP2, RP11-788A1.1, KLHDC4, E2F1, SYP, BRD9, LRRN4, PQBP1, SMKR1, NOP2,
NEUROG2, EEF1A2, ZBED10P, RRP9, USP43, RPS6KA1, RBM11, SLCO4A1, MYBL2, SLC25A1P1, RP1-125I3.4, HMSD, PKMYT1, ALOX12B, EVPL, ENO1, RRP1, HUS1B, PPIAP30, TTC9B, SLC48A1, DUSP9, TNNT1, SNRPEP4, NOTUM,
MT1E, CITED4, TUBB8P7, NUDT1, KRTDAP, LLGL2, EGR4, CDCA5, MST1R, TMEM89, PRSS22, GALR2, KISS1R, CDK5R2, CDK5RAP1, HSD11B2, DFFBP1, GRB7, RAP1GAP, MTG2, CYC1, AC006116.13, FBXL16, BOP1, PLEKHG4B
